# autosomal recessive nonsyndromic deafness 100

Organism: Homo sapiens
Source: Alliance of Genome Resources disease annotations
Evidence codes: IAGP association of genotype and phenotype

An autosomal recessive nonsyndromic deafness characterized by prelingual onset of profound sensorineural deafness without vestibular involvement that has material basis in homozygous or compound heterozygous mutation in the PPIP5K2 gene on chromosome 5q21.1.

Associated genes (1):
- PPIP5K2 (diphosphoinositol pentakisphosphate kinase 2): implicated, IAGP

Identifier: DOID:0111638
Synonyms: autosomal recessive deafness 100; DFNB100; HEARING LOSS, AUTOSOMAL RECESSIVE 100; PPIP5K2-RELATED CONDITION
Parent terms: is a autosomal recessive nonsyndromic deafness
